RIC8A
Homo sapiens, miEAA, miRTarBase mature

microRNAs (19):
- hsa-miR-199a-5p
- hsa-miR-603
- hsa-miR-892b
- hsa-miR-4769-3p
- hsa-miR-1227-3p
- hsa-miR-3194-3p
- hsa-miR-199b-5p
- hsa-miR-6817-5p
- hsa-miR-6793-3p
- hsa-miR-4727-5p
- hsa-miR-6757-3p
- hsa-miR-4302
- hsa-miR-760
- hsa-miR-6822-3p
- hsa-miR-8057
- hsa-miR-192-3p
- hsa-miR-149-5p
- hsa-miR-92a-3p
- hsa-miR-648
